Organism: Homo sapiens
Source: Enrichr library Jensen DISEASES
Set type: genes associated with a disease
Resource: http://diseases.jensenlab.org/

Genes (11):
- ANO1 (anoctamin 1)
- ANO2 (anoctamin 2)
- AUH (AU RNA binding methylglutaconyl-CoA hydratase)
- CPA1 (carboxypeptidase A1)
- GALNS (galactosamine (N-acetyl)-6-sulfatase)
- ITSN1 (intersectin 1)
- IYD (iodotyrosine deiodinase)
- LTBP4 (latent transforming growth factor beta binding protein 4)
- SLC22A4 (solute carrier family 22 member 4)
- TEF (TEF transcription factor, PAR bZIP family member)
- ZBED1 (zinc finger BED-type containing 1)

Set: Tracheomalacia
